Didanosine
Homo sapiens, Enrichr library MAGMA Drugs and Diseases

Set type: genes mapped to variants associated with a trait
Resource: https://github.com/nybell/drugsets/tree/main/DATA/GENESETS

Genes (13):
- AR (androgen receptor)
- BDNF (brain derived neurotrophic factor)
- CYP1A2 (cytochrome P450 family 1 subfamily A member 2)
- CYP2C19 (cytochrome P450 family 2 subfamily C member 19)
- CYP2C9 (cytochrome P450 family 2 subfamily C member 9)
- CYP2D6 (cytochrome P450 family 2 subfamily D member 6 (gene/pseudogene))
- CYP3A4 (cytochrome P450 family 3 subfamily A member 4)
- IL2RA (interleukin 2 receptor subunit alpha)
- NT5C2 (5'-nucleotidase, cytosolic II)
- PNP (purine nucleoside phosphorylase)
- TNF (tumor necrosis factor)
- TNFRSF1B (TNF receptor superfamily member 1B)
- XDH (xanthine dehydrogenase)
